DAPK1-calmodulin complex
Gallus gallus, Gene Ontology annotations

A serine/threonine protein kinase complex involved in cell survival, apoptosis and autophagic cell death pathways. DAPK1 is activated by the dephosphorylation of a n-terminal serine and calcium-calmodulin binding.

Identifier: GO:1990722
Synonyms: death-associated protein kinase 1 - calmodulin complex
Parent terms: is a serine/threonine protein kinase complex
Aspect: cellular component
Evidence codes: IEA electronic annotation

Genes annotated directly (1):
- DAPK1 (death-associated protein kinase 1): part of, IEA
